# dihydroorotase activity

Organism: Sus scrofa
Source: Gene Ontology annotations
Aspect: molecular function
Evidence codes: IBA biological aspect of ancestor; IEA electronic annotation

Catalysis of the reaction: (S)-dihydroorotate + H2O = N-carbamoyl-L-aspartate + H+.

Genes annotated directly (1):
- CAD (carbamoyl-phosphate synthetase 2, aspartate transcarbamylase, and dihydroorotase): enables, IEA; IBA

Identifier: GO:0004151
Parent terms: is a hydrolase activity, acting on carbon-nitrogen (but not peptide) bonds, in cyclic amides
